Organism: Homo sapiens
Source: Harmonizome dataset PFOCR Pathway Figure Associations 2024
Set type: pathway
Association: protein-pathway associations extracted from figures in published literature
Measurement: association by literature curation

Genes (18):
CCL2, ICAM1, PAX6, ALDH2, MMP9, LATS1, TLR4, TLR3, IRF3, MST1, GSDMD, VSIG4, PDE3B, VCAM1, CGAS, TRAF2, TBK1, ABCC8

Set: PMC10750282__F2
CGAS-STING Signalling in Metabolic Diseases: from Signalling Networks to Targeted Intervention (Pathway Figure Optical Character Recognition, )
Study: PMC10750282
Link: https://pfocr.wikipathways.org/figures/PMC10750282__F2.html
